# RHO GTPases activate KTN1

Organism: Homo sapiens
Source: Harmonizome dataset Reactome Pathways 2024
Set type: pathway
Association: protein-pathway associations from curated pathways
Measurement: association by literature curation

Genes (11):
CDC42, KIF5A, KIF5B, KLC1, KLC2, KLC3, KLC4, KTN1, RAC1, RHOA, RHOG

Link: https://reactome.org/PathwayBrowser/#/R-HSA-5625970
